neuroligin clustering involved in postsynaptic membrane assembly
Homo sapiens, Gene Ontology annotations

The receptor clustering process involved in assembly of the postsynaptic membrane in which neuroligins are localized to distinct domains in the cell membrane. Neuroligins are neuronal cell surface proteins on the postsynaptic membrane that mediate synapse formation between neurons.

Identifier: GO:0097118
Synonyms: postsynaptic neuroligin clustering
Parent terms: is a receptor clustering; part of postsynaptic membrane assembly
Aspect: biological process
Evidence codes: IEA electronic annotation; ISS sequence or structural similarity

Genes annotated directly (3):
- NRXN1 (neurexin 1): involved in, ISS
- NRXN2 (neurexin 2): involved in, ISS
- CDH2 (cadherin 2): involved in, IEA
